Disease: intellectual developmental disorder with polymicrogyria and seizures
Species: Homo sapiens
Database: GenCC gene-disease validity submissions
Identifier: MONDO:0976124

Genes (1):
- TCP1 (t-complex 1): strong (autosomal dominant, PanelApp Australia) PMID:39480921; moderate (autosomal dominant, G2P) PMID:39480921
